Organism: Candida albicans SC5314
Source: Gene Ontology annotations
Aspect: cellular component
Evidence codes: IBA biological aspect of ancestor; IEA electronic annotation

Genes annotated directly (2):
- CAALFM_C701740CA (uncharacterized protein): located in, IEA
- SEC34 (Golgi transport complex subunit): located in, IEA

Genes annotated directly: is active in, IBA (4):
- CAALFM_C402460WA (uncharacterized protein)
- CAALFM_C501560CA (glutathione-disulfide reductase)
- CAALFM_C702310CA (uncharacterized protein)
- TRS33 (Trs33p)

Further genes annotated to more specific terms (1):
CAALFM_C202870WA

GO term: cis-Golgi network
The network of interconnected tubular and cisternal structures located at the convex side of the Golgi apparatus, which abuts the endoplasmic reticulum.
Identifier: GO:0005801
Synonyms: cis Golgi network
Parent terms: is a intracellular membrane-bounded organelle; part of Golgi apparatus
Child terms with annotated genes: cis-Golgi network membrane (1)
